Organism: Saccharomyces cerevisiae S288C
Source: Alliance of Genome Resources disease annotations
Evidence codes: IEA electronic annotation

Associated genes (2):
- SFH1 (Sfh1p): implicated via orthology, IEA based on SMARCB1 (Hsa), Snr1 (Dme)
- SNF5 (Snf5p): implicated via orthology, IEA based on SMARCB1 (Hsa), Snr1 (Dme)

Disease: Coffin-Siris syndrome 3
A Coffin-Siris syndrome that has material basis in an autosomal dominant mutation of the SMARCB1 gene on chromosome 22q11.23.
Identifier: DOID:0070045
Synonyms: autosomal dominant mental retardation 15; CSS3; INTELLECTUAL DISABILITY, AUTOSOMAL DOMINANT 15; MRD15; SMARCB1-RELATED BAFOPATHY
Parent terms: is a Coffin-Siris syndrome
